Organism: Homo sapiens
Source: miEAA, GO Annotations indirect mature

microRNAs (27):
hsa-miR-6886-3p, hsa-miR-32-5p, hsa-miR-190a-3p, hsa-miR-92b-3p, hsa-miR-6752-3p, hsa-miR-1-3p, hsa-miR-92a-3p, hsa-miR-7113-3p, hsa-miR-6734-3p, hsa-miR-938, hsa-miR-1277-5p, hsa-miR-18a-3p, hsa-miR-7106-3p, hsa-miR-488-5p, hsa-miR-4747-3p, hsa-miR-5011-5p, hsa-miR-423-5p, hsa-miR-4290, hsa-miR-218-5p, hsa-miR-6083, hsa-miR-452-3p, hsa-miR-21-5p, hsa-miR-6072, hsa-miR-335-5p, hsa-miR-642a-5p,
hsa-miR-6806-5p, hsa-miR-6891-3p

microRNA set: negative regulation of adenylate cyclase-activating adrenergic receptor signaling pathway involved in heart process (GO:0140199)
